Organism: Sus scrofa
Source: miEAA, miRBase Pubmed precursor

microRNAs (1):
ssc-mir-33b

microRNA set: 24398549
